GO term: G protein-coupled acetylcholine receptor activity
Species: Danio rerio
Database: Gene Ontology annotations
Description: Combining with acetylcholine and transmitting the signal across the membrane by activating an associated G-protein; promotes the exchange of GDP for GTP on the alpha subunit of a heterotrimeric G-protein complex.
Identifier: GO:0016907
Synonyms: acetylcholine receptor activity, G-protein coupled; G protein coupled acetylcholine receptor activity; G-protein coupled acetylcholine receptor activity; metabotropic acetylcholine receptor activity; muscarinic acetylcholine receptor activity
Parent terms: is a G protein-coupled amine receptor activity; is a acetylcholine receptor activity; is a G protein-coupled neurotransmitter receptor activity
Aspect: molecular function
Evidence codes: IBA biological aspect of ancestor; IDA direct assay; IEA electronic annotation

Genes annotated directly (2):
- chrm4a (cholinergic receptor, muscarinic 4a): enables, IEA; IBA
- chrm3a (cholinergic receptor, muscarinic 3a): enables, IDA PMID:31619590; IEA; IBA

Genes annotated directly: enables, IEA (6):
- chrm1a (cholinergic receptor, muscarinic 1a)
- chrm2b (cholinergic receptor, muscarinic 2b)
- chrm3b (cholinergic receptor, muscarinic 3b)
- chrm4b (cholinergic receptor, muscarinic 4b)
- chrm5a (cholinergic receptor, muscarinic 5a)
- chrm5b (cholinergic receptor, muscarinic 5b)
